tRNA threonylcarbamoyladenosine metabolic process (GO:0070525)
Mus musculus, miEAA, GO Annotations indirect mature

microRNAs (32):
- mmu-miR-1933-5p
- mmu-miR-297b-3p
- mmu-miR-3087-3p
- mmu-miR-30a-5p
- mmu-miR-30b-5p
- mmu-miR-30c-5p
- mmu-miR-30d-5p
- mmu-miR-30e-5p
- mmu-miR-3110-5p
- mmu-miR-329-3p
- mmu-miR-3471
- mmu-miR-3473c
- mmu-miR-362-3p
- mmu-miR-384-5p
- mmu-miR-431-5p
- mmu-miR-448-5p
- mmu-miR-466a-3p
- mmu-miR-466d-3p
- mmu-miR-466e-3p
- mmu-miR-466l-3p
- mmu-miR-466m-3p
- mmu-miR-466o-3p
- mmu-miR-467g
- mmu-miR-501-5p
- mmu-miR-5125
- mmu-miR-669e-5p
- mmu-miR-694
- mmu-miR-697
- mmu-miR-709
- mmu-miR-883a-3p
- mmu-miR-883a-5p
- mmu-miR-883b-3p
